abolished protein localization to actomyosin contractile ring
Schizosaccharomyces pombe, PomBase single-locus phenotype annotations

A cell phenotype observed in the vegetative growth phase of the life cycle in which the localization of a protein to the actomyosin contractile ring does not occur.

Identifier: FYPO:0002561
Synonyms: abolished protein localisation to actomyosin contractile ring; abolished protein localization to actomyosin contractile ring during vegetative growth; abolished protein localization to actomyosin contractile ring involved in mitotic cytokinesis; abolished protein localization to contractile ring; abolished protein localization to cytokinetic contractile ring; abolished protein localization to mitotic contractile ring
Parent terms: is a abnormal protein localization to actomyosin contractile ring
Child terms with annotated genes: abolished protein localization to actomyosin contractile ring, with protein mislocalized to cytoplasm (5)

Genes whose perturbation gives this phenotype (22):
- ain1 (alpha-actinin): ain1-EF (partial_amino_acid_deletion, Not assayed or wild type, microscopy) PMID:28338873; ain1-ABD (partial_amino_acid_deletion, Not assayed or wild type, microscopy) PMID:28338873; ain1-R216E-ABS1-2A (amino_acid_mutation, Not assayed or wild type, microscopy) PMID:28338873; 7 more
- cdc11 (SIN component scaffold protein cdc11): cdc11-119 (unknown, Not assayed or wild type, microscopy) PMID:16772338
- cdc12 (cytokinetic formin Cdc12): cdc12-112 (amino_acid_mutation, Not assayed or wild type, microscopy) PMID:18256290; cdc12-112 (amino_acid_mutation, Not assayed or wild type, microscopy) PMID:18272786
- cdc15 (F-BAR domain protein Cdc15): cdc15-140 (unknown, Not assayed or wild type, microscopy) PMID:18256290; cdc15-140 (unknown, Not assayed or wild type, microscopy) PMID:16772338; cdc15-140 (unknown, Not assayed or wild type, microscopy) PMID:18272786
- cdc3 (profilin): cdc3-124 (amino_acid_mutation, Not assayed or wild type, microscopy) PMID:17452625; cdc3-124 (amino_acid_mutation, Not assayed or wild type, microscopy) PMID:18272786
- cdc4 (myosin II light chain cdc4): cdc4::ura4+ (disruption, Null, microscopy) PMID:10022828; cdc4-8 (amino_acid_mutation, Not assayed or wild type, microscopy) PMID:18256290; cdc4-8 (amino_acid_mutation, Not assayed or wild type, microscopy) PMID:16772338
- cdc8 (tropomyosin): cdc8+ (wild_type, Overexpression, microscopy) PMID:16467379
- cnb1 (calcineurin regulatory subunit B): cnb1delta (deletion, microscopy) PMID:30332655
- exo70 (exocyst complex subunit Exo70): exo70delta (deletion, microscopy) PMID:16772338
- fic1 (contractile ring-membrane anchor Fic1): fic1-N (partial_amino_acid_deletion, Not assayed or wild type, microscopy) PMID:23093943
- mid1 (anillin-related medial ring protein Mid1): mid1-(1-100)-(401-680) (partial_amino_acid_deletion, Knockdown, microscopy) PMID:22427686; NES-mid1-delta1 (partial_amino_acid_deletion, Not assayed or wild type, microscopy) PMID:22918954; mid1-(1-200) (partial_amino_acid_deletion, Overexpression, microscopy) PMID:22427686; 10 more
- myo2 (myosin II heavy chain myo2): myo2-S1-515D (amino_acid_mutation, Not assayed or wild type, microscopy) PMID:10852821; myo2-E1 (amino_acid_mutation, Not assayed or wild type, microscopy) PMID:18272786; myo2-S2 (amino_acid_mutation, Not assayed or wild type, microscopy) PMID:10852821; 1 more
- myp2 (Myo3-like myosin II heavy chain myp2): myp2-E480K (amino_acid_mutation, Not assayed or wild type, microscopy) PMID:26092938
- nak1 (PAK-like kinase Nak1): nak1+ (wild_type, Knockdown, microscopy) PMID:15615784
- nod1 (protein Nod1): nod1delta (deletion, microscopy) PMID:23349808
- ppb1 (calcium-dependent serine/threonine protein phosphatase calcineurin catalytic subunit Ppb1): ppb1delta (deletion, microscopy) PMID:30332655
- pxl1 (paxillin-like protein Pxl1): pxl1delta (deletion, microscopy) PMID:30332655; pxl1deltaN (partial_amino_acid_deletion, Not assayed or wild type, microscopy) PMID:30332655
- rlc1 (myosin II regulatory light chain Rlc1): rlc1delta (deletion, microscopy) PMID:16772338
- rng2 (IQ motif containing GTPase activating protein): rng2-Ns-6D (amino_acid_deletion_and_mutation, Not assayed or wild type, microscopy) PMID:33131769; rng2-D5 (amino_acid_mutation, Not assayed or wild type, microscopy) PMID:18272786; rng2-D5 (amino_acid_mutation, Not assayed or wild type, microscopy) PMID:19713940
- rng8 (protein Rng8): rng8delta (deletion, microscopy) PMID:24798735
- rng9 (protein Rng9): rng9delta (deletion, microscopy) PMID:24798735
- wsp1 (actin assembly factor): wsp1+ (wild_type, Knockdown, microscopy) PMID:15615784

Further genes annotated to more specific terms (2):
adf1, naa25
